# CDKN2AIP

Organism: Homo sapiens
Source: miEAA, NPInter mature

microRNAs (33):
hsa-miR-1245a, hsa-miR-143-3p, hsa-miR-15b-5p, hsa-miR-16-1-3p, hsa-miR-17-3p, hsa-miR-181b-3p, hsa-miR-195-3p, hsa-miR-200b-5p, hsa-miR-200c-3p, hsa-miR-204-3p, hsa-miR-211-3p, hsa-miR-22-3p, hsa-miR-297, hsa-miR-299-3p, hsa-miR-3138, hsa-miR-3145-3p, hsa-miR-3149, hsa-miR-323a-3p, hsa-miR-34a-3p, hsa-miR-34c-3p, hsa-miR-424-5p, hsa-miR-4262, hsa-miR-4276, hsa-miR-429, hsa-miR-449a,
hsa-miR-449b-3p, hsa-miR-491-3p, hsa-miR-497-3p, hsa-miR-503-3p, hsa-miR-543, hsa-miR-643, hsa-miR-652-3p, hsa-miR-675-3p
